GO0042246 tissue regeneration
Homo sapiens, miEAA, miRWalk GO mature

microRNAs (56):
- hsa-miR-148b-3p
- hsa-miR-128-3p
- hsa-miR-34b-3p
- hsa-miR-34c-5p
- hsa-miR-34a-5p
- hsa-miR-1-3p
- hsa-miR-29c-3p
- hsa-miR-181a-5p
- hsa-miR-183-5p
- hsa-miR-101-3p
- hsa-miR-206
- hsa-miR-106a-5p
- hsa-miR-129-5p
- hsa-miR-423-5p
- hsa-miR-92a-3p
- hsa-miR-10b-5p
- hsa-let-7e-5p
- hsa-miR-124-3p
- hsa-miR-181c-5p
- hsa-miR-138-5p
- hsa-miR-18a-5p
- hsa-miR-181b-5p
- hsa-miR-30a-5p
- hsa-miR-18b-5p
- hsa-miR-155-5p
- hsa-miR-196a-5p
- hsa-miR-744-5p
- hsa-let-7c-5p
- hsa-miR-326
- hsa-miR-449a
- hsa-miR-130b-5p
- hsa-miR-221-3p
- hsa-miR-30c-2-3p
- hsa-miR-335-5p
- hsa-miR-484
- hsa-miR-215-5p
- hsa-miR-103a-3p
- hsa-miR-16-5p
- hsa-miR-222-3p
- hsa-miR-17-5p
- hsa-miR-27b-3p
- hsa-miR-150-5p
- hsa-miR-23b-3p
- hsa-miR-143-3p
- hsa-miR-192-5p
- hsa-miR-145-5p
- hsa-miR-301a-3p
- hsa-miR-21-5p
- hsa-miR-24-3p
- hsa-miR-204-5p
- hsa-miR-25-3p
- hsa-miR-144-3p
- hsa-miR-107
- hsa-miR-99a-5p
- hsa-miR-30c-5p
- hsa-let-7f-5p
